Organism: Mus musculus
Source: MSigDB 2026.2.Mm, GO cellular component

Members (471):
Abcb10, Abcb7, Abcb8, Abcc8, Abcc9, Abcg5, Abcg8, Abhd12, Abhd6, Ace2, Akap6, Akap9, Amigo1, Ano6, Atg5lrt, Atp10a, Atp10b, Atp11a, Atp11b, Atp11c, Atp1a1, Atp1a2, Atp1a3, Atp1a4, Atp1b1,
Atp1b2, Atp1b3, Atp1b4, Atp2a2, Atp4b, Atp5f1a, Atp5f1b, Atp5f1c, Atp5f1d, Atp5f1e, Atp5mc1, Atp5mc2, Atp5mc3, Atp5me, Atp5mf, Atp5mg, Atp5mj, Atp5mk, Atp5pb, Atp5pd, Atp5pf, Atp5po, Atp6ap1, Atp6ap1l, Atp6ap2,
Atp6v0a1, Atp6v0a2, Atp6v0a4, Atp6v0b, Atp6v0c, Atp6v0d1, Atp6v0d2, Atp6v0e, Atp6v0e2, Atp6v1a, Atp6v1b1, Atp6v1b2, Atp6v1c1, Atp6v1c2, Atp6v1d, Atp6v1e1, Atp6v1e2, Atp6v1f, Atp6v1g1, Atp6v1g2, Atp6v1g3, Atp6v1h, Atp8a1, Atp8a2, Atp8b1,
Atp8b2, Atp8b4, Best1, Best2, C2cd6, C8a, C8b, C8g, C9, Cachd1, Cacna1a, Cacna1b, Cacna1c, Cacna1d, Cacna1e, Cacna1f, Cacna1g, Cacna1h, Cacna1i, Cacna1s, Cacna2d1, Cacna2d2, Cacna2d3, Cacna2d4, Cacnb1,
Cacnb2, Cacnb3, Cacnb4, Cacng1, Cacng2, Cacng3, Cacng4, Cacng5, Cacng6, Cacng7, Cacng8, Calm1, Calm2, Calm3, Catsper1, Catsper2, Catsper3, Catsper4, Catsperb, Catsperd, Catspere1, Catspere2, Catsperg1, Catsperg2, Catsperz,
Ccdc115, Ccdc51, Chp1, Chp2, Chrna1, Chrna10, Chrna2, Chrna3, Chrna4, Chrna5, Chrna6, Chrna7, Chrna9, Chrnb1, Chrnb2, Chrnb3, Chrnb4, Chrnd, Chrne, Chrng, Clcn7, Cnga1, Cnga2, Cnga3, Cnga4,
Cngb1, Cngb3, Cnih2, Cnih3, Cntnap2, Cox4i1, Cox4i2, Cox5a, Cox5b, Cox6a1, Cox6a2, Cox6b1, Cox6b2, Cox6c, Cox7a1, Cox7a2, Cox7a2l, Cox7b, Cox7b2, Cox7c, Cox8a, Cox8b, Cox8c, Cpt1c, Cttn,
Cyc1, Dlg2, Dlg3, Dlg4, Dpp10, Dpp6, Efcab9, Eps8, Ergic2, Ergic3, Fech, Fkbp1a, Fkbp1b, Fxyd1, Fxyd2, Fxyd4, Gabra4, Gabrb3, Gabrg2, Glra1, Glra3, Glrb, Gm5849, Gria1, Gria2,
Gria3, Gria4, Grid1, Grid2, Grik1, Grik2, Grik3, Grik4, Grik5, Grin1, Grin2a, Grin2b, Grin2c, Grin2d, Grin3a, Grin3b, Hcn1, Hcn2, Hcn3, Hcn4, Hspa2, Htr3a, Htr3b, Kcna1, Kcna10,
Kcna2, Kcna3, Kcna4, Kcna5, Kcna6, Kcna7, Kcnab1, Kcnab2, Kcnab3, Kcnb1, Kcnb2, Kcnc1, Kcnc2, Kcnc3, Kcnc4, Kcnd1, Kcnd2, Kcnd3, Kcne1, Kcne2, Kcne3, Kcne4, Kcne5, Kcnf1, Kcng1,
Kcng2, Kcng3, Kcng4, Kcnh1, Kcnh2, Kcnh5, Kcnip1, Kcnip2, Kcnip3, Kcnip4, Kcnj11, Kcnj13, Kcnj2, Kcnj3, Kcnj5, Kcnj6, Kcnj8, Kcnj9, Kcnk1, Kcnk2, Kcnk4, Kcnma1, Kcnmb1, Kcnmb2, Kcnmb3,
Kcnmb4, Kcnq1, Kcnq2, Kcnq3, Kcnq4, Kcnq5, Kcns1, Kcns2, Kcns3, Kcnv1, Kcnv2, Lrrc26, Lrrc38, Lrrc52, Lrrc55, Lrrc8a, Lrrc8b, Lrrc8c, Lrrc8d, Lrrc8e, Lrrtm4, Mcu, Mcub, Micu1, Micu2,
Micu3, Mpc2, mt-Atp6, mt-Atp8, mt-Co1, mt-Co2, mt-Co3, mt-Cytb, mt-Nd1, mt-Nd2, mt-Nd3, mt-Nd4, mt-Nd4l, mt-Nd5, mt-Nd6, Nalcn, Nalf1, Ndufa1, Ndufa10, Ndufa11, Ndufa12, Ndufa13, Ndufa2, Ndufa3, Ndufa4,
Ndufa5, Ndufa6, Ndufa7, Ndufa8, Ndufa9, Ndufab1, Ndufaf2, Ndufb1, Ndufb10, Ndufb11, Ndufb11b, Ndufb2, Ndufb3, Ndufb4, Ndufb5, Ndufb6, Ndufb7, Ndufb8, Ndufb9, Ndufc1, Ndufc2, Ndufs1, Ndufs2, Ndufs3, Ndufs4,
Ndufs5, Ndufs6, Ndufs7, Ndufs8, Ndufv1, Ndufv2, Ndufv3, Nrn1, Olfm1, Olfm2, Olfm3, Osbpl10, Osbpl11, Osbpl5, Osbpl8, Osbpl9, Ostm1, Pde4b, Pde4d, Pdzk1ip1, Pex13, Pex14, Pex5l, Pkd1, Pkd1l1,
Pkd1l3, Pkd2, Pkd2l1, Pln, Porcn, Ptk2b, Ptpa, Rnasek, Ryr1, Ryr2, Ryr3, S100a9, Sacm1l, Scn10a, Scn11a, Scn1a, Scn1b, Scn2a, Scn2b, Scn3a, Scn3b, Scn4a, Scn4b, Scn5a, Scn7a,
Scn8a, Scn9a, Scnn1a, Scnn1b, Scnn1g, Sestd1, Shisa6, Shisa8, Shisa9, Slc2a1, Slc30a1, Slc30a10, Slc30a2, Slc30a3, Slc30a4, Slc30a5, Slc30a6, Slc30a7, Slc30a8, Slc3a1, Slc3a2, Slc5a2, Slc5a3, Slc6a19, Slc7a11,
Slc7a5, Slc7a6, Slc7a7, Slc7a8, Slc7a9, Slc9a1, Slc9a3, Slco6c1, Smdt1, Snap25, Spaar, Stac3, Stx1a, Stxbp5, Sumo1, Tcirg1, Tesc, Tmem199, Tmem249, Tmem262, Tmem30a, Tmem30b, Trdn, Trpc1, Trpc2,
Trpc3, Trpc4, Trpc5, Trpc6, Trpc7, Trpm4, Trpv5, Trpv6, Unc79, Unc80, Uqcr10, Uqcr11, Uqcrb, Uqcrc1, Uqcrc2, Uqcrfs1, Uqcrh, Uqcrq, Vamp2, Vwc2, Vwc2l

Gene list: GOCC_TRANSPORTER_COMPLEX
transporter complex
Exact source: GO:1990351
